Organism: Mus musculus
Source: CellMarker 2.0
Tissue: Ventral tegmental area
Condition: normal

Marker genes (7):
- Calb1 (calbindin 1): experiment (PMID 34789882)
- Foxa1 (forkhead box A1): experiment (PMID 34789882)
- Foxa2 (forkhead box A2): experiment (PMID 34789882)
- Lmx1b (LIM homeobox transcription factor 1 beta): experiment (PMID 34789882)
- Pitx3 (paired-like homeodomain transcription factor 3): experiment (PMID 34789882)
- Slc6a3 (solute carrier family 6 (neurotransmitter transporter, dopamine), member 3): experiment (PMID 34789882)
- Th (tyrosine hydroxylase): experiment (PMID 34789882)

Cell type: Dopaminergic neuron, Ventral tegmental area
Cell Ontology: CL:0000700
Papers: Cell-type specialization is encoded by specific chromatin topologies. Nature 2021 (PMID 34789882)
